# rno-miR-3543

Organism: Rattus norvegicus
Source: miRDB v6.0
Method: targets predicted by MirTarget, scored from 50 to 100; a score above 80 is most likely real

Predicted targets, score 80 to 90 (12):
- Adat1 (adenosine deaminase, tRNA-specific 1)
- Adcyap1 (adenylate cyclase activating polypeptide 1)
- Ahcyl2 (adenosylhomocysteinase-like 2)
- Apobr (apolipoprotein B receptor)
- Cideb (cell death-inducing DFFA-like effector b)
- Gmpr2 (guanosine monophosphate reductase 2)
- Itfg1 (integrin alpha FG-GAP repeat containing 1)
- Kif3c (kinesin family member 3C)
- Mapk1 (mitogen activated protein kinase 1)
- Myrf (myelin regulatory factor)
- Ppp4r1 (protein phosphatase 4, regulatory subunit 1)
- Shpk (sedoheptulokinase)

Predicted targets, score 90 to 100 (10):
Pdp1, Unc79, Acsm2, Aldh6a1, Selenoi, Bet1, Kctd15, Usp46, Insig1, R3hdm1
